PDR3 (drug-responsive transcription factor PDR3)
Saccharomyces cerevisiae, TFLink, small-scale evidence

Targets (59):
- MXR1 (peptide-methionine-S-sulfoxide reductase): array technology/partial DNA sequence identification by hybridization,electrophoretic mobility-based method,full identification by RNA sequencing [Yeastract]; PMID 11683503, 29650645, 18627600, 24170807
- RSB1 (phospholipid-translocating ATPase RSB1): array technology,array technology/partial DNA sequence identification by hybridization,tag visualisation by enzyme assay [Yeastract]; PMID 17881724, 16407254, 18627600, 15145054, 17993571, 24170807 and 1 more
- HIS3 (imidazoleglycerol-phosphate dehydratase HIS3): array technology/partial DNA sequence identification by hybridization,electrophoretic mobility-based method [Yeastract]; PMID 11683503, 18627600, 24170807
- CTT1 (catalase T): array technology,array technology/partial DNA sequence identification by hybridization,full identification by RNA sequencing,quantitative reverse transcription pcr [Yeastract]; PMID 10734226, 17881724, 26719765, 18627600, 15145054, 29650645 and 2 more
- LAG1 (sphingosine N-acyltransferase LAG1): array technology/partial DNA sequence identification by hybridization,western blot [Yeastract]; PMID 18627600, 15302821, 24170807
- UGP1 (UTP glucose-1-phosphate uridylyltransferase): array technology/partial DNA sequence identification by hybridization,electrophoretic mobility-based method [Yeastract]; PMID 24170807, 11683503, 18627600, 17881724
- PDR1 (drug-responsive transcription factor PDR1): array technology/partial DNA sequence identification by hybridization,tag visualisation by enzyme assay [Yeastract]; PMID 18307995, 18627600, 24170807
- IPT1 (inositolphosphotransferase): array technology/partial DNA sequence identification by hybridization,footprinting [Yeastract]; PMID 15145054, 24170807, 18627600, 11323424
- ATG31 (Atg31p): array technology,array technology/partial DNA sequence identification by hybridization,full identification by RNA sequencing,quantitative reverse transcription pcr [Yeastract]; PMID 10734226, 17881724, 18627600, 15145054, 29650645, 17993571 and 3 more
- TRR1 (thioredoxin-disulfide reductase TRR1): array technology/partial DNA sequence identification by hybridization,electrophoretic mobility-based method [Yeastract]; PMID 11683503, 18627600, 24170807
- YNK1 (nucleoside diphosphate kinase): array technology/partial DNA sequence identification by hybridization,electrophoretic mobility-based method [Yeastract]; PMID 11683503, 18627600, 24170807
- HXK2 (hexokinase 2): array technology/partial DNA sequence identification by hybridization,electrophoretic mobility-based method [Yeastract]; PMID 11683503, 18627600, 24170807
- HXK1 (hexokinase 1): array technology/partial DNA sequence identification by hybridization,electrophoretic mobility-based method,full identification by RNA sequencing [Yeastract]; PMID 10734226, 18627600, 29650645, 17993571, 11683503, 24170807
- ICT1 (lysophosphatidic acid acyltransferase ICT1): array technology,array technology/partial DNA sequence identification by hybridization,quantitative reverse transcription pcr [Yeastract]; PMID 17881724, 26719765, 20385592, 18627600, 15145054, 17993571 and 2 more
- SNQ2 (ATP-binding cassette transporter SNQ2): array technology,array technology/partial DNA sequence identification by hybridization,northern blot,quantitative reverse transcription pcr [Yeastract]; PMID 18307995, 10734226, 15009193, 26719765, 18627600, 15145054 and 6 more
- TFS1 (Tfs1p): array technology/partial DNA sequence identification by hybridization,electrophoretic mobility-based method,full identification by RNA sequencing [Yeastract]; PMID 17881724, 18627600, 29650645, 17993571, 11683503, 24170807
- MHT1 (S-adenosylmethionine-homocysteine S-methyltransferase MHT1): array technology/partial DNA sequence identification by hybridization,electrophoretic mobility-based method [Yeastract]; PMID 11683503, 18627600, 24170807
- PDR5 (ATP-binding cassette multidrug transporter PDR5): array technology,array technology/partial DNA sequence identification by hybridization,footprinting,northern blot,quantitative reverse transcription pcr,reverse transcription pcr,tag visualisation by enzyme assay,western blot [Yeastract]; PMID 25487302, 24378717, 15009193, 8175692, 11323424, 11943188 and 16 more
- HSP10 (Hsp10p): array technology/partial DNA sequence identification by hybridization,electrophoretic mobility-based method,full identification by RNA sequencing [Yeastract]; PMID 11683503, 29650645, 18627600, 24170807
- ARG4 (argininosuccinate lyase ARG4): array technology/partial DNA sequence identification by hybridization,electrophoretic mobility-based method,full identification by RNA sequencing [Yeastract]; PMID 18627600, 11683503, 29650645, 17993571, 24170807
- GUK1 (guanylate kinase): array technology/partial DNA sequence identification by hybridization,electrophoretic mobility-based method [Yeastract]; PMID 11683503, 18627600, 24170807
- YBL036C (pyridoxal phosphate homeostasis protein): array technology/partial DNA sequence identification by hybridization,electrophoretic mobility-based method [Yeastract]; PMID 11683503, 18627600, 24170807
- YJR096W (aldo-keto reductase superfamily protein): array technology/partial DNA sequence identification by hybridization,electrophoretic mobility-based method,full identification by RNA sequencing [Yeastract]; PMID 11683503, 29650645, 18627600, 24170807
- GOR1 (glyoxylate reductase): array technology/partial DNA sequence identification by hybridization,electrophoretic mobility-based method,full identification by RNA sequencing [Yeastract]; PMID 17881724, 18627600, 29650645, 17993571, 11683503, 24170807
- SGS1 (ATP-dependent DNA helicase SGS1): array technology/partial DNA sequence identification by hybridization,electrophoretic mobility-based method,full identification by RNA sequencing [Yeastract]; PMID 18627600, 11683503, 29650645, 17993571, 24170807
- TPO1 (polyamine transporter TPO1): array technology/partial DNA sequence identification by hybridization,northern blot [Yeastract]; PMID 17156010, 18627600, 15145054, 24170807, 11906193
- GRE2 (methylglyoxal reductase (NADPH-dependent) GRE2): array technology/partial DNA sequence identification by hybridization,electrophoretic mobility-based method,full identification by RNA sequencing,quantitative reverse transcription pcr [Yeastract]; PMID 10734226, 17881724, 26719765, 18627600, 15145054, 29650645 and 4 more
- PNC1 (nicotinamidase): array technology/partial DNA sequence identification by hybridization,electrophoretic mobility-based method,full identification by RNA sequencing [Yeastract]; PMID 18627600, 11683503, 29650645, 17993571, 24170807
- MET16 (phosphoadenylyl-sulfate reductase (thioredoxin)): array technology/partial DNA sequence identification by hybridization,electrophoretic mobility-based method [Yeastract]; PMID 11683503, 18627600, 24170807
- YCF1 (ATP-binding cassette glutathione S-conjugate transporter YCF1): array technology/partial DNA sequence identification by hybridization,tag visualisation by enzyme assay [Yeastract]; PMID 20846144, 18627600, 24170807
- PDR15 (ATP-binding cassette multidrug transporter PDR15): array technology,array technology/partial DNA sequence identification by hybridization,quantitative reverse transcription pcr [Yeastract]; PMID 10734226, 17881724, 26719765, 18627600, 19915041, 17993571 and 3 more
- DDI1 (Ddi1p): array technology/partial DNA sequence identification by hybridization,tag visualisation by enzyme assay [Yeastract]; PMID 24170807, 18627600, 15452273
- YFR006W (putative Xaa-Pro dipeptidase): array technology/partial DNA sequence identification by hybridization,electrophoretic mobility-based method [Yeastract]; PMID 11683503, 20385592, 18627600, 24170807
- TDH1 (glyceraldehyde-3-phosphate dehydrogenase (phosphorylating) TDH1): array technology/partial DNA sequence identification by hybridization,electrophoretic mobility-based method [Yeastract]; PMID 11683503, 18627600, 24170807
- PGM2 (phosphoglucomutase PGM2): array technology/partial DNA sequence identification by hybridization,electrophoretic mobility-based method,full identification by RNA sequencing [Yeastract]; PMID 17881724, 18627600, 29650645, 17993571, 11683503, 24170807
- YAP1 (DNA-binding transcription factor YAP1): array technology/partial DNA sequence identification by hybridization,reverse transcription pcr [Yeastract]; PMID 18627600, 18086556, 24170807
- FLR1 (Flr1p): array technology/partial DNA sequence identification by hybridization,northern blot,reverse transcription pcr,tag visualisation by enzyme assay [Yeastract]; PMID 20938527, 22137896, 18627600, 18086556, 11162502, 24170807 and 1 more
- YRR1 (Yrr1p): reverse transcription pcr [Yeastract]; PMID 18086556, 24170807
- ARA1 (D-arabinose 1-dehydrogenase (NAD(P)(+)) ARA1): array technology/partial DNA sequence identification by hybridization,electrophoretic mobility-based method,full identification by RNA sequencing [Yeastract]; PMID 17881724, 18627600, 11683503, 29650645, 24170807
- PDR16 (phosphatidylinositol transporter): array technology/partial DNA sequence identification by hybridization,electrophoretic mobility-based method [Yeastract]; PMID 10734226, 17881724, 18627600, 15145054, 11683503, 17993571 and 2 more
- GLY1 (threonine aldolase GLY1): array technology/partial DNA sequence identification by hybridization,electrophoretic mobility-based method [Yeastract]; PMID 11683503, 18627600, 24170807
- YNL108C (uncharacterized protein): electrophoretic mobility-based method [Yeastract]; PMID 11683503, 24170807
- HSP12 (lipid-binding protein HSP12): array technology/partial DNA sequence identification by hybridization,electrophoretic mobility-based method,full identification by RNA sequencing [Yeastract]; PMID 18627600, 15145054, 29650645, 17993571, 11683503, 24170807
- PDR18 (ATP-binding cassette multidrug transporter PDR18): array technology/partial DNA sequence identification by hybridization,reverse transcription pcr [Yeastract]; PMID 18627600, 21831043, 24170807
- YDL124W (aldo-keto reductase superfamily protein): array technology/partial DNA sequence identification by hybridization,electrophoretic mobility-based method,full identification by RNA sequencing [Yeastract]; PMID 17881724, 18627600, 11683503, 29650645, 24170807
- OSI1 (Osi1p): array technology,array technology/partial DNA sequence identification by hybridization,reverse transcription pcr [Yeastract]; PMID 17881724, 18627600, 15145054, 24170807, 11943188, 29034432
- TIM9 (protein transporter TIM9): array technology/partial DNA sequence identification by hybridization,electrophoretic mobility-based method [Yeastract]; PMID 11683503, 18627600, 24170807
- ALD3 (aldehyde dehydrogenase (NAD(+)) ALD3): array technology/partial DNA sequence identification by hybridization,electrophoretic mobility-based method [Yeastract]; PMID 17881724, 18627600, 11683503, 17993571, 24170807
- MAG1 (DNA-3-methyladenine glycosylase II): array technology/partial DNA sequence identification by hybridization,full identification by RNA sequencing,tag visualisation by enzyme assay [Yeastract]; PMID 24170807, 29650645, 18627600, 15452273
- LAC1 (sphingosine N-acyltransferase LAC1): array technology/partial DNA sequence identification by hybridization,northern blot,western blot [Yeastract]; PMID 24170807, 15302821, 15145054
- YOR1 (ATP-binding cassette transporter YOR1): array technology/partial DNA sequence identification by hybridization,quantitative reverse transcription pcr,tag visualisation by enzyme assay [Yeastract]; PMID 8524254, 18307995, 10734226, 17881724, 26719765, 18627600 and 3 more
- MSP1 (protein-degrading AAA family ATPase MSP1): array technology/partial DNA sequence identification by hybridization,electrophoretic mobility-based method [Yeastract]; PMID 11683503, 18627600, 24170807
- PDR3 (drug-responsive transcription factor PDR3): array technology,array technology/partial DNA sequence identification by hybridization,chromatin immunoprecipitation array,northern blot,tag visualisation by enzyme assay [Yeastract]; PMID 18307995, 7623800, 17881724, 15343339, 10980204, 18627600 and 5 more
- THR4 (threonine synthase THR4): array technology/partial DNA sequence identification by hybridization,electrophoretic mobility-based method [Yeastract]; PMID 11683503, 18627600, 24170807
- TPS1 (alpha,alpha-trehalose-phosphate synthase (UDP-forming) TPS1): array technology/partial DNA sequence identification by hybridization,electrophoretic mobility-based method,full identification by RNA sequencing [Yeastract]; PMID 18627600, 11683503, 29650645, 17993571, 24170807
- VMR1 (putative ATP-binding cassette multidrug transporter VMR1): array technology/partial DNA sequence identification by hybridization,tag visualisation by enzyme assay [Yeastract]; PMID 20846144, 18627600, 24170807
- TDH2 (glyceraldehyde-3-phosphate dehydrogenase (phosphorylating) TDH2): array technology/partial DNA sequence identification by hybridization,electrophoretic mobility-based method [Yeastract]; PMID 11683503, 18627600, 24170807
- ALD5 (aldehyde dehydrogenase (NAD(P)(+)) ALD5): array technology/partial DNA sequence identification by hybridization,electrophoretic mobility-based method [Yeastract]; PMID 24170807, 11683503, 18627600, 17881724
- YPL088W (aldo-keto reductase superfamily protein): array technology/partial DNA sequence identification by hybridization,electrophoretic mobility-based method [Yeastract]; PMID 20385592, 18627600, 15145054, 19915041, 11683503, 17993571 and 1 more
